microRNA set: negative regulation of protein-containing complex assembly (GO:0031333)
Species: Homo sapiens
Database: miEAA, GO Annotations indirect mature

microRNAs (583):
hsa-let-7a-3p, hsa-let-7a-5p, hsa-let-7b-3p, hsa-let-7b-5p, hsa-let-7c-3p, hsa-let-7c-5p, hsa-let-7d-5p, hsa-let-7f-1-3p, hsa-let-7f-2-3p, hsa-miR-1-3p, hsa-miR-103a-3p, hsa-miR-106a-3p, hsa-miR-106a-5p, hsa-miR-106b-5p, hsa-miR-107, hsa-miR-10a-5p, hsa-miR-1180-5p, hsa-miR-1185-1-3p, hsa-miR-1185-2-3p, hsa-miR-1185-5p, hsa-miR-1207-3p, hsa-miR-1208, hsa-miR-1224-5p, hsa-miR-1227-3p, hsa-miR-1228-5p,
hsa-miR-1229-3p, hsa-miR-122b-3p, hsa-miR-1236-3p, hsa-miR-1237-5p, hsa-miR-1238-3p, hsa-miR-1238-5p, hsa-miR-124-3p, hsa-miR-1246, hsa-miR-1257, hsa-miR-125a-5p, hsa-miR-125b-2-3p, hsa-miR-125b-5p, hsa-miR-1262, hsa-miR-1264, hsa-miR-127-5p, hsa-miR-1270, hsa-miR-1273h-5p, hsa-miR-1275, hsa-miR-1277-5p, hsa-miR-128-3p, hsa-miR-1286, hsa-miR-129-1-3p, hsa-miR-129-5p, hsa-miR-1293, hsa-miR-1295b-5p,
hsa-miR-1296-3p, hsa-miR-1297, hsa-miR-1298-5p, hsa-miR-1302, hsa-miR-1304-3p, hsa-miR-1304-5p, hsa-miR-1305, hsa-miR-130b-5p, hsa-miR-132-3p, hsa-miR-133a-3p, hsa-miR-133b, hsa-miR-1343-3p, hsa-miR-135a-5p, hsa-miR-137-3p, hsa-miR-140-5p, hsa-miR-142-5p, hsa-miR-143-5p, hsa-miR-1468-3p, hsa-miR-146a-3p, hsa-miR-149-5p, hsa-miR-150-5p, hsa-miR-155-5p, hsa-miR-15a-5p, hsa-miR-15b-5p, hsa-miR-16-5p,
hsa-miR-17-5p, hsa-miR-181a-5p, hsa-miR-181b-5p, hsa-miR-181c-5p, hsa-miR-181d-5p, hsa-miR-182-5p, hsa-miR-183-3p, hsa-miR-183-5p, hsa-miR-184, hsa-miR-185-5p, hsa-miR-186-5p, hsa-miR-18a-3p, hsa-miR-190a-3p, hsa-miR-191-5p, hsa-miR-1910-5p, hsa-miR-1912-3p, hsa-miR-1915-3p, hsa-miR-192-5p, hsa-miR-193b-3p, hsa-miR-194-5p, hsa-miR-195-5p, hsa-miR-199a-5p, hsa-miR-199b-5p, hsa-miR-19a-3p, hsa-miR-19b-3p,
hsa-miR-200b-3p, hsa-miR-200c-3p, hsa-miR-202-3p, hsa-miR-202-5p, hsa-miR-203a-3p, hsa-miR-203b-5p, hsa-miR-204-5p, hsa-miR-205-5p, hsa-miR-2053, hsa-miR-20a-3p, hsa-miR-20a-5p, hsa-miR-20b-5p, hsa-miR-21-3p, hsa-miR-21-5p, hsa-miR-214-5p, hsa-miR-215-5p, hsa-miR-216a-3p, hsa-miR-216a-5p, hsa-miR-216b-3p, hsa-miR-218-5p, hsa-miR-22-3p, hsa-miR-224-5p, hsa-miR-2355-5p, hsa-miR-23b-3p, hsa-miR-24-3p,
hsa-miR-2467-3p, hsa-miR-25-3p, hsa-miR-25-5p, hsa-miR-26a-1-3p, hsa-miR-26a-5p, hsa-miR-26b-5p, hsa-miR-27a-3p, hsa-miR-28-5p, hsa-miR-2861, hsa-miR-29a-3p, hsa-miR-29a-5p, hsa-miR-29b-3p, hsa-miR-29c-3p, hsa-miR-301a-5p, hsa-miR-301b-5p, hsa-miR-302a-3p, hsa-miR-302b-3p, hsa-miR-302c-3p, hsa-miR-302d-3p, hsa-miR-302e, hsa-miR-3065-3p, hsa-miR-3074-5p, hsa-miR-30a-3p, hsa-miR-30a-5p, hsa-miR-30b-3p,
hsa-miR-30c-1-3p, hsa-miR-30c-2-3p, hsa-miR-30c-5p, hsa-miR-31-5p, hsa-miR-3115, hsa-miR-3116, hsa-miR-3121-3p, hsa-miR-3127-3p, hsa-miR-3130-5p, hsa-miR-3134, hsa-miR-3135a, hsa-miR-3139, hsa-miR-3152-3p, hsa-miR-3163, hsa-miR-3173-3p, hsa-miR-3175, hsa-miR-3178, hsa-miR-3184-3p, hsa-miR-3191-5p, hsa-miR-3199, hsa-miR-32-5p, hsa-miR-3200-5p, hsa-miR-320a-3p, hsa-miR-320b, hsa-miR-320c,
hsa-miR-320d, hsa-miR-320e, hsa-miR-326, hsa-miR-328-5p, hsa-miR-329-5p, hsa-miR-330-3p, hsa-miR-330-5p, hsa-miR-335-5p, hsa-miR-337-3p, hsa-miR-33a-3p, hsa-miR-33a-5p, hsa-miR-33b-5p, hsa-miR-342-3p, hsa-miR-346, hsa-miR-34a-5p, hsa-miR-3529-5p, hsa-miR-3605-5p, hsa-miR-3606-3p, hsa-miR-3609, hsa-miR-361-5p, hsa-miR-3612, hsa-miR-3613-3p, hsa-miR-3617-5p, hsa-miR-363-3p, hsa-miR-363-5p,
hsa-miR-3659, hsa-miR-365a-5p, hsa-miR-365b-5p, hsa-miR-3665, hsa-miR-367-3p, hsa-miR-3678-3p, hsa-miR-3679-5p, hsa-miR-3681-3p, hsa-miR-3682-5p, hsa-miR-3685, hsa-miR-3689a-3p, hsa-miR-3689b-3p, hsa-miR-3689c, hsa-miR-369-3p, hsa-miR-3690, hsa-miR-371a-5p, hsa-miR-371b-5p, hsa-miR-372-3p, hsa-miR-372-5p, hsa-miR-373-3p, hsa-miR-373-5p, hsa-miR-374a-3p, hsa-miR-374a-5p, hsa-miR-374b-5p, hsa-miR-375-3p,
hsa-miR-376a-3p, hsa-miR-377-3p, hsa-miR-379-5p, hsa-miR-383-3p, hsa-miR-384, hsa-miR-3914, hsa-miR-3915, hsa-miR-3921, hsa-miR-3927-5p, hsa-miR-3940-5p, hsa-miR-409-3p, hsa-miR-409-5p, hsa-miR-410-3p, hsa-miR-421, hsa-miR-423-5p, hsa-miR-424-5p, hsa-miR-425-3p, hsa-miR-425-5p, hsa-miR-4252, hsa-miR-4254, hsa-miR-4259, hsa-miR-4262, hsa-miR-4272, hsa-miR-4279, hsa-miR-4282,
hsa-miR-4284, hsa-miR-429, hsa-miR-4291, hsa-miR-4298, hsa-miR-4304, hsa-miR-4310, hsa-miR-432-5p, hsa-miR-4325, hsa-miR-433-5p, hsa-miR-4427, hsa-miR-4428, hsa-miR-4429, hsa-miR-4432, hsa-miR-4433b-3p, hsa-miR-4440, hsa-miR-4443, hsa-miR-4447, hsa-miR-4451, hsa-miR-4452, hsa-miR-4457, hsa-miR-4460, hsa-miR-4465, hsa-miR-4472, hsa-miR-4477b, hsa-miR-4481,
hsa-miR-4482-5p, hsa-miR-4483, hsa-miR-4486, hsa-miR-4487, hsa-miR-4488, hsa-miR-4494, hsa-miR-4496, hsa-miR-4505, hsa-miR-4507, hsa-miR-4512, hsa-miR-4524a-5p, hsa-miR-4524b-5p, hsa-miR-4534, hsa-miR-455-5p, hsa-miR-4643, hsa-miR-4648, hsa-miR-4649-5p, hsa-miR-4650-3p, hsa-miR-4653-5p, hsa-miR-4659a-3p, hsa-miR-4659b-3p, hsa-miR-4660, hsa-miR-4661-3p, hsa-miR-4665-5p, hsa-miR-4670-3p,
hsa-miR-4672, hsa-miR-4680-3p, hsa-miR-4683, hsa-miR-4688, hsa-miR-4689, hsa-miR-4697-5p, hsa-miR-4701-3p, hsa-miR-4706, hsa-miR-4722-5p, hsa-miR-4726-3p, hsa-miR-4729, hsa-miR-4731-5p, hsa-miR-4735-5p, hsa-miR-4743-5p, hsa-miR-4745-5p, hsa-miR-4749-5p, hsa-miR-4758-5p, hsa-miR-4768-5p, hsa-miR-4773, hsa-miR-4775, hsa-miR-4777-3p, hsa-miR-4781-3p, hsa-miR-4781-5p, hsa-miR-4789-3p, hsa-miR-4789-5p,
hsa-miR-4793-3p, hsa-miR-4793-5p, hsa-miR-4795-5p, hsa-miR-4796-3p, hsa-miR-4797-5p, hsa-miR-4799-5p, hsa-miR-4804-5p, hsa-miR-484, hsa-miR-485-5p, hsa-miR-486-3p, hsa-miR-490-3p, hsa-miR-495-3p, hsa-miR-497-5p, hsa-miR-498-5p, hsa-miR-4999-3p, hsa-miR-499a-5p, hsa-miR-499b-5p, hsa-miR-500b-3p, hsa-miR-501-5p, hsa-miR-5011-5p, hsa-miR-503-5p, hsa-miR-505-3p, hsa-miR-505-5p, hsa-miR-508-5p, hsa-miR-5090,
hsa-miR-511-3p, hsa-miR-513a-3p, hsa-miR-513b-5p, hsa-miR-513c-3p, hsa-miR-517c-3p, hsa-miR-5187-3p, hsa-miR-518c-5p, hsa-miR-5196-3p, hsa-miR-5197-3p, hsa-miR-519a-3p, hsa-miR-519b-3p, hsa-miR-519d-3p, hsa-miR-520a-3p, hsa-miR-520a-5p, hsa-miR-520b-3p, hsa-miR-520c-3p, hsa-miR-520d-3p, hsa-miR-520e-3p, hsa-miR-520f-3p, hsa-miR-520f-5p, hsa-miR-525-5p, hsa-miR-526b-3p, hsa-miR-542-3p, hsa-miR-543, hsa-miR-545-3p,
hsa-miR-548a-3p, hsa-miR-548aa, hsa-miR-548ac, hsa-miR-548ae-3p, hsa-miR-548ah-3p, hsa-miR-548ah-5p, hsa-miR-548aj-3p, hsa-miR-548am-3p, hsa-miR-548ap-3p, hsa-miR-548aq-3p, hsa-miR-548ar-3p, hsa-miR-548at-5p, hsa-miR-548av-5p, hsa-miR-548az-3p, hsa-miR-548b-3p, hsa-miR-548bb-3p, hsa-miR-548c-3p, hsa-miR-548d-3p, hsa-miR-548e-3p, hsa-miR-548f-3p, hsa-miR-548h-3p, hsa-miR-548j-3p, hsa-miR-548k, hsa-miR-548l, hsa-miR-548m,
hsa-miR-548n, hsa-miR-548p, hsa-miR-548t-3p, hsa-miR-548x-3p, hsa-miR-548z, hsa-miR-555, hsa-miR-5571-5p, hsa-miR-5579-5p, hsa-miR-5582-3p, hsa-miR-5585-5p, hsa-miR-5586-3p, hsa-miR-5589-3p, hsa-miR-5589-5p, hsa-miR-5590-3p, hsa-miR-561-3p, hsa-miR-5680, hsa-miR-5683, hsa-miR-5688, hsa-miR-5692b, hsa-miR-5692c, hsa-miR-5693, hsa-miR-5697, hsa-miR-5705, hsa-miR-571, hsa-miR-574-3p,
hsa-miR-574-5p, hsa-miR-5787, hsa-miR-584-5p, hsa-miR-586, hsa-miR-590-3p, hsa-miR-593-3p, hsa-miR-595, hsa-miR-596, hsa-miR-597-5p, hsa-miR-6077, hsa-miR-608, hsa-miR-6083, hsa-miR-6085, hsa-miR-615-3p, hsa-miR-616-5p, hsa-miR-620, hsa-miR-624-3p, hsa-miR-627-3p, hsa-miR-629-3p, hsa-miR-629-5p, hsa-miR-636, hsa-miR-641, hsa-miR-646, hsa-miR-6499-3p, hsa-miR-6499-5p,
hsa-miR-650, hsa-miR-6501-3p, hsa-miR-6504-3p, hsa-miR-6508-5p, hsa-miR-651-5p, hsa-miR-6510-5p, hsa-miR-6511b-5p, hsa-miR-6512-3p, hsa-miR-6513-3p, hsa-miR-6514-3p, hsa-miR-6516-3p, hsa-miR-653-3p, hsa-miR-656-3p, hsa-miR-657, hsa-miR-661, hsa-miR-665, hsa-miR-668-3p, hsa-miR-670-3p, hsa-miR-6718-5p, hsa-miR-6720-5p, hsa-miR-6729-5p, hsa-miR-6731-5p, hsa-miR-6733-3p, hsa-miR-6736-3p, hsa-miR-6736-5p,
hsa-miR-6741-5p, hsa-miR-6743-5p, hsa-miR-6745, hsa-miR-675-5p, hsa-miR-6751-5p, hsa-miR-6755-3p, hsa-miR-6755-5p, hsa-miR-6756-3p, hsa-miR-6756-5p, hsa-miR-6760-3p, hsa-miR-6764-3p, hsa-miR-6764-5p, hsa-miR-6766-5p, hsa-miR-6768-5p, hsa-miR-6769a-5p, hsa-miR-6769b-5p, hsa-miR-6771-5p, hsa-miR-6775-5p, hsa-miR-6776-3p, hsa-miR-6776-5p, hsa-miR-6777-5p, hsa-miR-6778-3p, hsa-miR-6779-5p, hsa-miR-6780a-3p, hsa-miR-6780a-5p,
hsa-miR-6783-3p, hsa-miR-6787-3p, hsa-miR-6788-5p, hsa-miR-6789-5p, hsa-miR-6795-5p, hsa-miR-6800-5p, hsa-miR-6803-5p, hsa-miR-6811-3p, hsa-miR-6811-5p, hsa-miR-6813-5p, hsa-miR-6817-3p, hsa-miR-6818-3p, hsa-miR-6818-5p, hsa-miR-6824-3p, hsa-miR-6828-5p, hsa-miR-6832-3p, hsa-miR-6833-3p, hsa-miR-6835-5p, hsa-miR-6838-5p, hsa-miR-6839-3p, hsa-miR-6840-3p, hsa-miR-6841-5p, hsa-miR-6845-3p, hsa-miR-6846-5p, hsa-miR-6847-3p,
hsa-miR-6848-5p, hsa-miR-6849-3p, hsa-miR-6858-5p, hsa-miR-6867-5p, hsa-miR-6873-3p, hsa-miR-6875-3p, hsa-miR-6881-3p, hsa-miR-6884-5p, hsa-miR-6885-3p, hsa-miR-6885-5p, hsa-miR-6887-5p, hsa-miR-6889-5p, hsa-miR-6891-5p, hsa-miR-6895-3p, hsa-miR-7-1-3p, hsa-miR-7-5p, hsa-miR-708-5p, hsa-miR-7109-5p, hsa-miR-7110-3p, hsa-miR-7111-3p, hsa-miR-7114-3p, hsa-miR-7152-5p, hsa-miR-7157-5p, hsa-miR-7159-5p, hsa-miR-744-5p,
hsa-miR-766-3p, hsa-miR-769-5p, hsa-miR-7703, hsa-miR-7844-5p, hsa-miR-7855-5p, hsa-miR-7856-5p, hsa-miR-7977, hsa-miR-8052, hsa-miR-8054, hsa-miR-8064, hsa-miR-8066, hsa-miR-8067, hsa-miR-8082, hsa-miR-8085, hsa-miR-8087, hsa-miR-8485, hsa-miR-873-5p, hsa-miR-877-3p, hsa-miR-887-5p, hsa-miR-890, hsa-miR-9-5p, hsa-miR-922, hsa-miR-92a-3p, hsa-miR-92b-3p, hsa-miR-93-3p,
hsa-miR-93-5p, hsa-miR-939-3p, hsa-miR-942-5p, hsa-miR-95-5p, hsa-miR-96-5p, hsa-miR-98-3p, hsa-miR-99a-5p, hsa-miR-99b-3p
